Organism: Caenorhabditis elegans
Source: WormEnrichr library GO Biological Process GeneRIF Predicted zscore
Set type: genes predicted for the term from their co-expression with genes already linked to it

Genes (195):
act-2 aly-3 ani-1 ari-1.2 arle-14 asd-1 attf-2 atz-1 B0285.3 bmk-1 bra-2 brc-1 bub-3 bud-31 C01G6.3 C02B10.4 C08F8.3 C16C10.4 C34C12.2 C35E7.5 C39B5.2 capg-1 capg-2 ccep-97 cdk-1
cdl-1 cdt-1 cec-3 cec-4 cec-5 cec-8 ced-9 ceh-83 cfim-2 chdp-1 cht-1 citk-1 crn-1 ctf-4 ctr-9 cya-1 cyb-1 cyk-4 cyn-10 D2030.8 div-1 dnj-23 dnsn-1 dpff-1 dpl-1
drsh-1 dscc-1 dsh-2 dut-1 efl-1 emb-5 epg-2 ergo-1 erh-2 F09G2.8 F10E9.3 F12F6.1 F13A7.14 F33H2.3 F36D3.1 F44F1.6 F54D5.5 F59E12.1 flh-1 fzy-1 gcna-1 gfl-1 gpr-2 hasp-1 hcf-1
hcp-4 hcp-6 hel-1 hinf-1 hlh-2 hmg-4 hpl-2 hrpf-2 hsr-9 htz-1 icp-1 ints-9 inx-2 inx-3 isw-1 jhdm-1 K08F9.4 kbp-2 kle-2 let-418 let-49 lex-1 lin-35 lin-37 lin-54
lin-65 lsd-1 mbtr-1 mcm-10 mcm-3 mcm-4 mcm-5 mcm-7 mes-4 mig-14 mis-12 mrg-1 mys-1 nasp-2 ndc-80 nop-1 nrde-3 orc-4 orc-5 pabp-2 par-2 pbrm-1 pcmd-1 pcn-1 penr-1
pig-1 plk-1 pola-1 pold-2 pqn-59 pri-1 pri-2 prp-19 R11H6.5 rae-1 rba-1 rfc-1 rfc-3 rif-1.1 rnh-2 rnr-1 rpa-1 rpa-2 rpb-3 rsa-2 rsp-2 rtfo-1 san-1 sas-5 sas-6
scc-1 sdc-1 set-1 set-10 set-21 set-4 sex-1 sgo-1 ska-1 skp-1 snfc-5 snu-66 spd-2 spdl-1 spt-16 ssup-72 suds-3 sut-6 swsn-2.2 swsn-4 swsn-6 swsn-7 swsn-9 T05H10.4 T05H4.11
T19H12.2 tba-1 tbb-1 top-1 top-2 tost-1 tyms-1 ulp-2 unc-37 unc-59 ung-1 vrk-1 wapl-1 wdr-5.1 Y45G5AM.7 Y75B8A.18 zen-4 ZK1053.4 znf-207 ztf-18

Gene set: histone H4 acetylation (GO:0043967)
